Organism: Xenopus tropicalis
Source: Alliance of Genome Resources disease annotations
Evidence codes: IEA electronic annotation

Associated genes (1):
- nphp1: implicated via orthology, IEA based on NPHP1 (Hsa), Nphp1 (Mmu)

Disease: nephronophthisis 1
A nephronophthisis that has material basis in homozygous or compound heterozygous mutation in or deletion of the NPHP1 gene on chromosome 2q13.
Identifier: DOID:0111112
Synonyms: juvenile nephronophthisis; juvenile nephronophthisis 1; Nephronophthisis, Familial Juvenile; NPH1; NPHP1; type 1 nephronophthisis
Parent terms: is a nephronophthisis
